# nimesulide TTD 00009677

Organism: Homo sapiens
Source: Enrichr library DSigDB
Set type: genes related to a drug: targets, kinase assay hits, perturbation signatures and literature links
Resource: http://tanlab.ucdenver.edu/DSigDB/DSigDBv1.0/

Genes (14):
- ABCB1 (ATP binding cassette subfamily B member 1)
- APEX1 (apurinic/apyrimidinic endodeoxyribonuclease 1)
- CFTR (CF transmembrane conductance regulator)
- CYP1A2 (cytochrome P450 family 1 subfamily A member 2)
- CYP2C19 (cytochrome P450 family 2 subfamily C member 19)
- CYP2C9 (cytochrome P450 family 2 subfamily C member 9)
- CYP2D6 (cytochrome P450 family 2 subfamily D member 6 (gene/pseudogene))
- EHMT2 (euchromatic histone lysine methyltransferase 2)
- LTF (lactotransferrin)
- PPARG (peroxisome proliferator activated receptor gamma)
- PTGS2 (prostaglandin-endoperoxide synthase 2)
- TDP1 (tyrosyl-DNA phosphodiesterase 1)
- TNFRSF10A (TNF receptor superfamily member 10a)
- TNFRSF10B (TNF receptor superfamily member 10b)
